hsa-miR-3174
Homo sapiens, ENCORI (starBase), predicted sites supported by Argonaute CLIP-seq

Targets (589):
AASDHPPT, ABHD2, ABI2, ABRAXAS2, AC087721.2, AC091167.2, AC106886.5, AC118553.2, ACAP2, ACBD5, ADAM9, ADGRB3, ADIPOR2, ADPRHL1, ADRA2A, ADRB2, AGO1, AGPAT3, AGTRAP, AHNAK2, AIF1L, AJUBA, AKAP6, AL121758.1, AL135905.2,
ALPL, AMPD3, ANGEL2, ANK3, ANKFY1, ANKRD17, ANKRD40, AP001931.2, AP1G1, AP2B1, AP3S2, AQP4, ARF1, ARF3, ARHGAP19, ARHGAP28, ARHGAP35, ARHGEF12, ARIH1, ARL10, ARPIN, ARPP19, ATG16L1, ATL3, ATP2A2,
ATP5MJ, ATP6V0A1, ATP8B2, B4GALT6, BAG4, BCAT1, BCCIP, BCL10, BCORL1, BKGD, BLTP3A, BNIP3L, BRCA1, BROX, BRWD1, BZW2, C1orf21, C4orf46, C8orf58, CALU, CANX, CASKIN2, CBR1, CBX5, CCDC50,
CCNF, CCNT2, CCNYL1, CD164, CD44, CDC42BPA, CDC50B, CDCP1, CDH1, CDK17, CDK19, CDS2, CELF2, CEP57, CGGBP1, CHD2, CHML, CITED2, CLCN5, CNOT1, COL8A1, COPS2, COQ10B, COQ7, COX15,
CPA4, CREB3L1, CRIPT, CRKL, CRY2, CSF1, CSNK1G3, CTNNA1, CTNND1, CTSB, CXADR, CYLD, CYTH2, DAAM1, DCAF10, DCHS1, DCP2, DCTN4, DDHD1, DDIT4, DDX24, DDX52, DDX6, DENND10, DENND1B,
DENND5A, DERL2, DFFA, DHX15, DHX36, DICER1, DNAJA1, DOK6, DOP1A, DPAGT1, DPF2, DPY19L4, DPYSL5, DRAM1, DSP, DST, DUSP4, DUSP5, DVL3, EAF1, ECD, ECHDC1, EEF1A1, EIF4EBP2, ELF2,
ELK3, EMB, EMSY, ERAL1, ERG, ESYT1, ETS1, ETV3, FADS1, FAM135A, FAM156A, FAM156B, FAM199X, FAM217B, FAM219A, FAM78A, FAM89A, FAM91A1, FBLIM1, FBN2, FBXL20, FBXO28, FBXO41, FCF1, FEM1C,
FGR, FKBP14, FKBP1B, FKBP9, FMNL3, FN1, FN3KRP, FNDC3A, FNDC3B, FOXN3, FOXO1, FRS2, FRY, FST, FYCO1, FZD6, GATD1, GDF11, GIMAP4, GINS1, GJC1, GLRX5, GOLGA3, GORASP2, GPAM,
GPAT4, GPC3, GPI, GPRC5A, GPRC5B, GRPEL1, GRPEL2, GRSF1, GSK3B, GTPBP10, GUF1, GXYLT1, H2BC13, HAS2, HDGF, HECTD4, HELLS, HELZ, HERC1, HIPK1, HIPK2, HIPK3, HMG20B, HMGB1, HMGXB4,
HMOX1, HNRNPC, HOXA7, HP1BP3, HSD3B7, HSF2, HSPA8, HUWE1, IBA57, IGF1R, IGF2BP3, IGFBP4, IKBKB, IL1B, IL1R1, INPP5B, IREB2, IRGQ, ITSN1, JADE2, JCAD, JPH1, JPT2, KAT6A, KATNAL1,
KDM5A, KDM5C, KDSR, KHNYN, KIAA1217, KIAA2013, KIDINS220, KITLG, KLC1, KLHL21, KMT2B, KMT2C, KPNA4, KRAS, LANCL1, LARP6, LASP1, LCLAT1, LCOR, LCORL, LETM1, LHFPL2, LIN7C, LMAN1, LONRF2,
LOX, LUZP1, M6PR, MAD2L1, MALL, MANEAL, MAP2K4, MAP3K8, MAP3K9, MAP4, MAPK6, MAPRE1, MBNL3, MCUR1, MDK, MDM2, MDM4, MEAK7, MED28, MEIS2, METTL14, MFSD2B, MIDEAS, MIDN, MIGA1,
MLLT11, MOSMO, MPZL1, MPZL3, MRPL42, MRPS16, MRPS23, MSANTD2, MSH6, MSI2, MTMR1, MTMR2, MYLIP, MYO18A, NANP, NARS1, NAV1, NCAM1, NDUFS1, NEK2, NF2, NFAT5, NFKBIZ, NGRN, NHERF1,
NHLRC2, NIBAN1, NID1, NOL4L, NONO, NRBF2, NRBP1, NSUN4, NUB1, NUCB2, NUDT16, NUFIP2, NUP153, NUS1, NUSAP1, NXF1, NXT2, OGA, ONECUT2, OPA3, OSGEPL1, PABPC3, PACC1, PACS1, PAICS,
PAK2, PALS1, PAPSS2, PAQR3, PARP14, PCDHB11, PCDHGC3, PCYOX1, PDCD6IP, PDE12, PDE4B, PDE4DIP, PDGFD, PDLIM5, PDPR, PDS5A, PEAK1, PEBP1, PEDS1-UBE2V1, PGM3, PHF6, PIP4K2C, PKM, PLCL2, PLEKHA1,
PMP22, PNMA2, PNN, POLR1F, POLR2M, POU2F1, PPIB, PPM1A, PPP1R12B, PPP2R5C, PRMT6, PROX1, PRP4K, PSMB5, PTGES, PTMS, PTP4A1, PTPN11, QKI, QSOX1, RAB22A, RAB2A, RAB3C, RAB3D, RABGAP1,
RALA, RBFOX2, RBM12, RBM5, RBM6, RBM8A, RBPJ, RDX, RETREG3, RIF1, RIMOC1, RNF125, RNF213, RO60, RPA1, RPS16, RPS19, RRAGD, RRM1, RRM2, RTCA, RTL10, RUNX1, RUSC1, SAFB2,
SAMD10, SCARB2, SDE2, SEC16A, SEC22B, SEMA6A, SENP2, SENP6, SEPTIN11, SERPINB9, SH3D19, SH3PXD2A, SHROOM4, SKIC8, SLC16A2, SLC16A9, SLC25A44, SLC2A14, SLC2A3, SLC30A6, SLC36A1, SLC38A2, SLC39A9, SLC44A1, SLC71A1,
SLC7A6, SLFN5, SMAD2, SMC1A, SMCHD1, SMG7, SMIM12, SNAPC5, SNCA, SNCG, SNRK, SNRPA1, SNRPD2, SNTB2, SOAT1, SORT1, SOX5, SP1, SPECC1L, SPIN4, SPRTN, SPRY4, SRCAP, SREK1, SRL,
SRSF11, SRXN1, SSR1, ST8SIA4, STAG2, STX2, SYAP1, SYNPO2L, SYNRG, SYT11, TAB3, TAF8, TAOK1, TBC1D12, TBC1D20, TENT5A, TFAM, TFPI2, TFRC, TGFBR1, TGFBR2, THBS1, THRAP3, TIMM23, TIMMDC1,
TIPRL, TLCD4, TMCC3, TMED4, TMEM121B, TMEM127, TMEM170A, TMEM178B, TMEM209, TMEM260, TMEM33, TMEM50A, TMPO, TMPPE, TNKS2, TOR1AIP2, TOR1B, TP53INP2, TPP1, TPT1, TRAM2, TRAPPC3, TRIB2, TRIM13, TRIM44,
TSC22D1, TSKU, TSPAN9, TXNRD2, UBAC2, UBE2D1, UBE2D3, UBE2J1, UBE2N, UBE2R2, UBE2V1, UBE2W, UBFD1, UBP1, UGCG, UGDH, ULK2, USF3, USP49, VAT1, VCPIP1, VEGFC, VHL, VMA21, VPS13B,
VPS28, VPS33A, VSTM2A, WBP1L, WDR77, WIPF2, XPOT, ZBTB14, ZBTB18, ZBTB44, ZCCHC2, ZFC3H1, ZFP82, ZFP90, ZFX, ZFYVE21, ZMPSTE24, ZNF124, ZNF136, ZNF177, ZNF264, ZNF266, ZNF280B, ZNF384, ZNF391,
ZNF419, ZNF445, ZNF468, ZNF530, ZNF559-ZNF177, ZNF585A, ZNF587, ZNF644, ZNF681, ZNF805, ZNF823, ZRANB2, ZYG11B, ZZZ3
